Compound: Imatinib
Species: Homo sapiens
Database: DSigDB
Evidence: kinase inhibitor profiling, Kinome Scan panel

Targets (14):
- ABL1 (ABL proto-oncogene 1, non-receptor tyrosine kinase): Kd 130.0 nM; Kd 170.0 nM; Kd 65.0 nM; Kd 8.3 nM
- ABL2 (ABL proto-oncogene 2, non-receptor tyrosine kinase): Kd 10.0 nM
- BLK (BLK proto-oncogene, Src family tyrosine kinase): Kd 520.0 nM
- CSF1R (colony stimulating factor 1 receptor): Kd 11.0 nM
- DDR1 (discoidin domain receptor tyrosine kinase 1): Kd 0.7 nM
- DDR2 (discoidin domain receptor tyrosine kinase 2): Kd 15.0 nM
- GAK (cyclin G associated kinase): Kd 1000.0 nM
- HIPK4 (homeodomain interacting protein kinase 4): Kd 960.0 nM
- KIT (KIT proto-oncogene, receptor tyrosine kinase): Kd 980.0 nM; Kd 14.0 nM; Kd 15.0 nM; Kd 560.0 nM
- LCK (LCK proto-oncogene, Src family tyrosine kinase): Kd 40.0 nM
- LYN (LYN proto-oncogene, Src family tyrosine kinase): Kd 890.0 nM
- PDGFRA (platelet derived growth factor receptor alpha): Kd 31.0 nM
- PDGFRB (platelet derived growth factor receptor beta): Kd 14.0 nM
- PIP4K2C (phosphatidylinositol-5-phosphate 4-kinase type 2 gamma): Kd 380.0 nM
